Set: COP9 signalosome complex
Species: Homo sapiens
Database: Harmonizome dataset CORUM Protein Complexes
Link: http://mips.helmholtz-muenchen.de/genre/proj/corum/complexdetails.html?id=2174
Set type: protein complex
Association: protein-protein complex associations from curated complexes
Measurement: association by literature curation

Genes (7):
- COPS2 (COP9 signalosome subunit 2)
- COPS3 (COP9 signalosome subunit 3)
- COPS4 (COP9 signalosome subunit 4)
- COPS5 (COP9 signalosome subunit 5)
- COPS6 (COP9 signalosome subunit 6)
- COPS8 (COP9 signalosome subunit 8)
- GPS1 (G protein pathway suppressor 1)
